Organism: Danio rerio
Source: FishEnrichr library Phenotype GeneRIF Predicted zscore
Set type: genes predicted for the term from their co-expression with genes already linked to it

Genes (95):
- her8a (hairy-related 8a)
- ephb4b (eph receptor B4b)
- col4a6 (collagen, type IV, alpha 6)
- lama1 (laminin subunit alpha 1)
- cdon (cell adhesion associated, oncogene regulated)
- meis3 (myeloid ecotropic viral integration site 3)
- fgf3 (fibroblast growth factor 3)
- gli1 (GLI family zinc finger 1)
- ptch2 (patched 2)
- sox11a (SRY-box transcription factor 11a)
- hcfc1a (host cell factor C1a)
- arf1 (ARF GTPase 1)
- jam3b (junctional adhesion molecule 3b)
- crabp2b (cellular retinoic acid binding protein 2, b)
- col18a1a (collagen type XVIII alpha 1 chain a)
- plod1a (procollagen-lysine, 2-oxoglutarate 5-dioxygenase 1a)
- fzd7a (frizzled class receptor 7a)
- hspb1 (heat shock protein family B (small) member 1)
- gar1 (GAR1 ribonucleoprotein)
- sec31a (SEC31 homolog A, COPII coat complex component)
- cemip2 (cell migration inducing hyaluronidase 2)
- cdkn1ca (cyclin dependent kinase inhibitor 1Ca)
- smarca4a (SWI/SNF related BAF chromatin remodeling complex subunit ATPase 4a)
- hdac1 (histone deacetylase 1)
- foxc1a (forkhead box C1a)
- cyp26c1 (cytochrome P450 family 26 subfamily C member 1)
- dag1 (dystroglycan 1)
- hes6 (hes family bHLH transcription factor 6)
- neurog1 (neurogenin 1)
- hmcn2 (hemicentin 2)
- fbn3 (fibrillin 3)
- hoxd4a (homeobox D4a)
- meox1 (mesenchyme homeobox 1)
- alcamb (activated leukocyte cell adhesion molecule b)
- dcbld2 (discoidin, CUB and LCCL domain containing 2)
- znf503 (zinc finger protein 503)
- chd7 (chromodomain helicase DNA binding protein 7)
- ewsr1a (EWS RNA binding protein 1a)
- boc (BOC cell adhesion associated, oncogene regulated)
- notch3 (notch receptor 3)
- her1 (hairy-related 1)
- rax (retina and anterior neural fold homeobox)
- qkia (QKI, KH domain containing, RNA binding a)
- cdh2 (cadherin 2, type 1, N-cadherin (neuronal))
- snai1b (snail family zinc finger 1b)
- dld (deltaD)
- dbx1b (developing brain homeobox 1b)
- elavl1a (ELAV like RNA binding protein 1a)
- msgn1 (mesogenin 1)
- lama5 (laminin subunit alpha 5)
- ajuba (ajuba LIM protein)
- wnt5b (wingless-type MMTV integration site family, member 5b)
- nog1 (noggin 1)
- apela (apelin receptor early endogenous ligand)
- dvl2 (dishevelled segment polarity protein 2)
- nr2e1 (nuclear receptor subfamily 2, group E, member 1)
- yap1 (Yes1 associated transcriptional regulator)
- pbx4 (pre-B-cell leukemia transcription factor 4)
- wnt3a (wingless-type MMTV integration site family, member 3A)
- ccndx (cyclin Dx)
- otx2a (orthodenticle homeobox 2a)
- fezf2 (FEZ family zinc finger 2)
- sox2 (SRY-box transcription factor 2)
- efnb2b (ephrin B2b)
- greb1 (growth regulating estrogen receptor binding 1)
- olig4 (oligodendrocyte transcription factor 4)
- pes1 (pescadillo ribosomal biogenesis factor 1)
- fbl (fibrillarin rRNA 2'-O-methyltransferase)
- igf2bp1 (insulin like growth factor 2 mRNA binding protein 1)
- sulf1 (sulfatase 1)
- zbtb16a (zinc finger and BTB domain containing 16a)
- hes3 (hes family bHLH transcription factor 3)
- her12 (hairy-related 12)
- myf5 (myogenic factor 5)
- gli2a (GLI family zinc finger 2a)
- gpc4 (glypican 4)
- gli2b (GLI family zinc finger 2b)
- lamb1a (laminin subunit beta 1a)
- cers2b (ceramide synthase 2b)
- bms1 (BMS1 ribosome biogenesis factor)
- smo (smoothened, frizzled class receptor)
- sfrp1a (secreted frizzled-related protein 1a)
- hoxb1a (homeobox B1a)
- ssrp1a (structure specific recognition protein 1a)
- ryk (receptor like tyrosine kinase)
- mdka (midkine a)
- smarcc1a (SWI/SNF related BAF chromatin remodeling complex subunit C1a)
- vangl2 (VANGL planar cell polarity protein 2)
- frem1b (Fras1 related extracellular matrix 1b)
- tfap2c (transcription factor AP-2 gamma (activating enhancer binding protein 2 gamma))
- lfng (LFNG O-fucosylpeptide 3-beta-N-acetylglucosaminyltransferase)
- tfap2a (transcription factor AP-2 alpha)
- sae1 (SUMO1 activating enzyme subunit 1)
- nkx2.7 (NK2 transcription factor related 7)
- nrarpa (NOTCH regulated ankyrin repeat protein a)

Gene set: posterior neural plate
